Organism: Drosophila melanogaster
Source: Gene Ontology annotations
Aspect: cellular component
Evidence codes: IEA electronic annotation

Genes annotated directly (1):
- TAF1B (TATA box-binding protein-associated factor RNA polymerase I subunit B): part of, IEA

Further genes annotated to more specific terms (2):
- TAF1C-like (TATA box-binding protein-associated factor RNA polymerase I subunit C-like)
- udd (under-developed)

GO term: RNA polymerase I transcription regulator complex
A transcription factor complex that acts at a regulatory region of a gene transcribed by RNA polymerase I.
Identifier: GO:0000120
Parent terms: is a transcription regulator complex; is a nuclear protein-containing complex; part of nucleolus
Child terms with annotated genes: RNA polymerase transcription factor SL1 complex (3); RNA polymerase I core factor complex (1)
